Organism: Homo sapiens
Source: GTRD 20.06 (part 12 of 16)
Method: at least one ChIP-seq meta-cluster of the factor in the promoter, -1000 to +100 bp from the transcription start site

Bound genes, continued:
LOC105372165, LOC124904542, C16orf54, UPB1, AC022498.1, GDPD1, RN7SKP252, ENSG00000214369, BET1, LINC01902, NBEAL1, RN7SL483P, ENSG00000243501, ENSG00000197099, MIR3139, MPG, LRFN5, TRAV29DV5, ENSG00000258538, ALG8, RPL13AP, ENSG00000215002, SLC3A2, PKD1, ENSG00000239969,
CDH22, PROCA1, ENSG00000218226, ZNF280B, ENSG00000279137, CKMT2, ENSG00000255515, PAPOLG, CGGBP1, AL451049.1, RPL26P20, HHEX, RPS26P21, RNA5SP239, LINC00690, PFKFB3-AS1, MFSD2A, PRDM14, MT-ND4L, LOC100422382, CEP97, ENSG00000281162, ENSG00000239281, FRMD3-AS1, HDAC8,
NKX3-2, PEX19, CHDH, RLIMP1, Z82173.1, AC134407.1, ENSG00000224014, CCHCR1, ENSG00000100101, ENSG00000251342, MIF4GD, EPDR1, AC068724.1, RNA5SP146, PXDN, RNA5SP194, ENSG00000278917, ENSG00000214546, PITX3, PIGK, ENSG00000282024, AC026333.4, LINC02003, PLCH1-AS1, AC145625.1,
MRGPRG-AS1, ENSG00000269095, LRBA, MIR581, AC026979.3, MTF2, RNA5SP75, AFG3L2, ENSG00000229186, ENSG00000244642, ZNF497, COPS2, PCDHGA10, KSR1, YPEL5P4, RPS18P4, ZEB2-AS1, CXXC4-AS1, MATCAP2, GRK7, PTPRG-AS1, RNF7, LOC124900179, ENSG00000250731, EXOSC1,
ENSG00000248521, AC023794.6, AC092070.3, TAB2-AS1, AL513477.2, LOC102724220, DNMT3A, DND1, RNASEH1, SYNE4, ENSG00000230834, LRRC49, IMMP2L, Telomerase-vert, LINC01647, ENSG00000182625, ENSG00000279199, LINC01180, C2orf72, NUTF2P4, TEX26-AS2, TNFRSF10A-DT, AL355073.1, HES4, AC211433.2,
ENSG00000227813, CD247, TAX1BP3, SNRPGP20, TDRD7, ACVR1, EEA1, OVOL3, CGREF1, TAAR9, PAQR7, LOC347097, AC013565.3, RNU6-410P, ENSG00000257569, LOC100130121, AC016586.1, HLA-C, PHOX2B, ENSG00000253102, ENSG00000270111, XAB2, ADAMTS8, LINC00487, AC113361.1,
MIR3156-1, CEP55, NME2, TIGD7, FHL3, ENSG00000263345, ENSG00000204399, TMC6, ENSG00000213430, BNIP3P25, UBQLN4, DDX60, AC138904.3, UBAP2, RN7SL431P, RPL17P38, LINC02201, ARSB, ENSG00000241098, FMN1, HSD17B14, RN7SKP194, RNU6-592P, INTS4, SNORD115-10,
ENSG00000279429, ENSG00000264186, SNORD114-10, SLC71A1, AC027277.2, PLAC9P1, SPTLC2, ENSG00000224277, LINC02907, RPS23, RNA5S12, CFAP100, RPL21P10, ENSG00000283221, AL513412.1, AC074131.1, SCARA3, RPS8, AC073288.2, GPR83, ENSG00000255983, CYFIP1, RN7SL399P, ENSG00000279981, SMIM28,
C3AR1, ENSG00000261606, ENSG00000258524, PKN2-AS1, RNA5SP223, TPCN2, ZNF587B, SBNO1-AS1, ENSG00000146521, MFSD2B, TTC39B, MIR520F, ENSG00000279131, IZUMO2, NR2F2, ST6GAL2, ENSG00000271129, FAM163A, CETN3, RNU4-84P, ENSG00000235338, WNT9B, AC025277.1, ENSG00000241723, ENSG00000237646,
AL451085.1, ENSG00000278894, AL158207.2, FLYWCH1P1, GSTA2, RPS12P6, TPBG, E2F5, ITCH, ENSG00000176124, MIR4451, SYT13, LOC105372126, AC004691.1, STARD4, GSTM3, ENSG00000223657, KRT9, AC068790.2, LOC124900342, MIR8062, RN7SL159P, CCL17, AL021368.1, ENSG00000213332,
XXYLT1, PRKCZ-AS1, MYCBPAP, HES1, ENSG00000273340, RTL6, ZHX1-C8orf76, RNU6-954P, ENSG00000218976, ENSG00000279305, IGFBP6, LINC02554, STX18, BAZ1A, CU104787.1, PEX10, IQGAP1, KCNAB1-AS1, ENSG00000261604, CDO1, ENSG00000120709, AC011465.1, AL356364.1, TNFRSF12A, ENSG00000254670,
ENSG00000235454, LINC00229, RIBC1, GLIS3, AC073311.1, ENSG00000267598, LOC100533667, ENSG00000239265, ENSG00000215156, TMEM97P1, AC103739.1, ENSG00000279586, AC012306.2, ENSG00000271943, SPATA18, TRUB1, UMAD1, KLK3, ENSG00000257364, TBC1D13, RNA5SP237, ENSG00000254582, ZFYVE1, STOML1, ENSG00000220540,
HCRTR1, VIL1, CDK5RAP3, CASD1, RPL10AP1, SLFNL1, MAPT, HEIH, ENSG00000259358, IQCC, RAB35, ENSG00000256704, WDR18, ENSG00000244088, KRTAP10-9, ENSG00000231480, USP29, ENSG00000251151, TTTY4B, ENSG00000241984, AL356740.3, MIR3178, SNHG20, AC016737.2, GAN,
ANGPTL7, FRMD5, ENSG00000228293, MYOCOS, KRT18P29, AKT3-IT1, LINC02846, ENSG00000255254, ENSG00000276897, RN7SL698P, DHFR2, RPL36P12, ENSG00000273341, ZDBF2, AP006621.4, ZCCHC10P1, MAP3K15, PLIN4, AL731555.1, UBXN2B, LOC101930276, CRYBB1, SPATA31G1, MIR345, RPL27P7,
NDUFB1P2, PPP1R26, ENSG00000274919, MSN, LOC100533852, RPL31P15, ARMC8, LOC105379109, AC125257.2, NUP188, SH3TC2-DT, AC083841.2, PTPRT-DT, RPL19P14, PSMD1, ESR2, SYT2, ASIC3, INPP4A, REXO1, MIR369, EPB41L3, LOC124902623, GLI3, MELTF,
C8orf58, AC011352.1, SINHCAFP3, RPL24P5, MDC1, ENSG00000251204, NXF1, ZNF234, CLDN16, ENSG00000260889, ENSG00000231744, AC108868.1, PRC1-AS1, CASK, IGF1, ZNF26, UNC5A, LOC102723834, AC005899.8, DYRK1B, LINC01806, SAP30-DT, AC005828.5, NDOR1, RABL3,
OR13Z3P, AC091488.1, NEU3, ABITRAM, SLAIN2, ANKRD28, DNAJC24, ENSG00000254893, SLC35B3, NDUFA3P2, ENSG00000225580, CD163L1, ENSG00000259717, LINC01234, TMEM183A, LOC124900454, ENSG00000225238, SQSTM1, HPSE, ENSG00000250968, ENSG00000259430, SLC23A1, AC025031.3, ENSG00000214584, ENSG00000218018,
MARK3, ACAP3, RGS9, LINC02471, EXTL3, AP001619.2, DNASE1, LINC01152, TRAJ59, TMED7, UPF1, ENSG00000232916, AC008567.2, KPNA4, FSTL1, EFNB3, CTPS2, MRPL13, ENSG00000200814, ENSG00000236807, ENSG00000271587, MAP3K2, AC004076.2, RNY4P36, LOC105374042,
ELF2, RFXANK, ENSG00000230647, HSPA9, LIPF, NHERF4, ENSG00000249540, AC004542.2, RNU1-58P, RAB2A, ENTHD1, RADIL, GDA, KIF3A, CNNM2, NORAD, AL133230.1, ENSG00000234406, ENSG00000250031, GBX2-AS1, ANHX, MAFK, RNU2-47P, LOC105378482, ENSG00000217612,
ENSG00000264187, RNU1-1, RN7SL340P, NAXD-AS1, RGL3, LINC02715, ARL14, AL109930.1, PPIE, AC012560.1, CD24, MRPS14, MIR6855, RNU6-422P, PC, ENSG00000259322, ENSG00000251391, GEMIN4, GK, OPN3, TMEM33, APLP1, ENSG00000276362, RGS1, TMEM11-DT,
ENSG00000269383, LARP4B-DT, LOC124900245, MIR6853, CA5A, ENSG00000255105, AL512288.1, BATF2, MIMT1, U73169.1, ENSG00000265028, AC100821.2, ENSG00000231875, MLIP-IT1, IFFO2, LINC03133, ENSG00000265008, TFAP2B, BUD31P1, ZNF138, AL355922.4, CAD, ENSG00000237264, RPSAP33, TBC1D9-AS1,
CIT, TTC34, TYMS, LILRB3, FABP5P3, ENSG00000229947, LINC02175, POLR2D, AC023830.2, TUBA3C, MPI, ENSG00000279344, ADGRL1-AS1, AC079866.2, ZNF654, ATP6V0CP3, ENSG00000249312, ENSG00000267147, FAM86FP, SNORA11B, ENO3, MIR4530, ENSG00000253676, ENSG00000273217, RAB17-DT,
RNU6-947P, HMMR, ABCA15P, LINC02947, HOTAIR, LRBA-AS1, SNORA20, MIR25, ENSG00000230409, LOC100419775, CYP26B1, ENSG00000266907, PRKACB, ENSG00000225558, DRC3, TTC38, ENSG00000258531, RPS16P4, LOC100996660, ENSG00000232663, ENSG00000258175, ACP2, ENSG00000235494, AL513323.1, ENSG00000235500,
RNU6-952P, RN7SL39P, CDIPTOSP, ITGAL, RNU6-373P, RTTN, COX6B1, AL513314.1, RPS18, PTGFRN, LINC01671, AC008403.3, AASDH, AC022509.3, KDSR-DT, SLC25A24, CENPB, ATG16L2, ENSG00000228175, AGR3, ENSG00000226840, LINC01990, RPS28P5, ENSG00000261130, AL161909.2,
NIT2, AC091951.2, PFDN5, ENSG00000242440, AC133919.2, ENSG00000252408, LINC00901, ADD1, SLC16A13, AL139161.1, UFC1, AL589739.1, RPA2, PLPPR1, LINC00639, NOTCH2P1, ENSG00000234356, TTYH3, LINC00922, EIF2B5, H2AP, STPG4, BAG3, RNU6-583P, TXLNGY,
CDH13, ENSG00000279044, COL9A2, AC016722.3, TMEM163, AL157944.1, AC131956.2, ZDHHC1P1, ENSG00000280240, NR2C2, ENSG00000254013, TUBA3FP, UAP1, RNU4-40P, ENSG00000256450, NSD1, LINC01903, ENSG00000230946, LEMD2, LYN, PUM3, AL355297.3, RN7SKP115, MYPN, ARX,
ZBTB6, STOX1, OR7E28P, ZNF681, ENSG00000237951, LINC00658, ENSG00000226968, MARF1, ANKRD11-DT, AC010273.2, ROPN1, RPL7P19, ANKS3, ENSG00000277422, YAP1P1, DSG1-AS1, PTP4A1, ENSG00000261617, NOL3, ENSG00000232460, GRIA4, PKN2, ENSG00000257228, MANCR, DMTN,
ENSG00000258752, LINC02593, RASL10A, ZDHHC6, AC061961.1, DUSP15, DCDC2, ENSG00000188460, WRN, KIRREL3-AS3, MPHOSPH9, TRIM59-IFT80, AC147067.2, RALGDS, ENSG00000229840, PPP1R14D, RWDD3, NTRK1, MIR604, LOC107984399, ENSG00000249210, ZNF710-AS1, RPL21P117, ENSG00000261220, PPFIA2,
AL445645.1, LINGO1, TTC8, FRS2, AP2M1, RNU2-11P, USP2, AL031386.1, RNU6-9, AC104113.1, NDP, CCDC116, ARG1, EFL1, ENSG00000233457, METAP1, ENSG00000278866, SLC25A46, LLPH, CRCP, ENSG00000244358, LINC02410, AC004147.3, ALDH3A1, RN7SL216P,
AC092130.1, PDF, ELOVL4, ENSG00000278990, LDHAL6A, AC039056.2, ERMP1, ZSWIM2, RN7SKP193, CT66, AL118508.2, AK4P5, ENSG00000274397, AGRN, RNU6-964P, PRORSD1P, NDUFA13, CC2D2B, HPN, AC091179.1, RPS4XP22, TBL2, ENSG00000276116, SLC16A4, RPL18P13,
MAN1B1-DT, ARL4C, XTBD1P3, ENSG00000259338, LINC01101, CCND3, ENSG00000223774, BPIFA4P, ENSG00000226340, RNU6-1031P, TMX2, ENSG00000279319, PLD5, ENSG00000237347, CSTF3, TRIM61, RN7SL38P, CDV3, LTBP4, ZNF347, AFG3L1P, RPL6P21, BPIFB4, AC025539.1, AL356019.2,
ENSG00000231648, AC243965.2, CHERP, AC115618.1, LRRC77P, DYRK3-AS1, THAP2, CLCN1, AL365434.1, ENSG00000226767, UBXN7, ADGRB3, AL008721.2, ENSG00000280167, ENSG00000267558, ZKSCAN2-DT, USE1, SHB, AL355001.2, AL137001.1, RNU6ATAC29P, CATIP-AS1, PPP1R3E, RNA5-8SP2, ENSG00000178660,
RNU6-1149P, SOS1, LINC02559, ENSG00000256803, ENSG00000196826, SLC15A3, TEX53, ZC3H15, ANKRD31, FHL1P1, SIRT1, AC106858.1, LINC01914, ENSG00000271086, POLE4P1, ENSG00000224616, ENSG00000276949, ENSG00000278113, GREB1, ZNF818P, AC007881.3, ENSG00000236318, MAMDC2, RN7SKP3, AL162151.1,
AC091053.2, SFXN4, ENSG00000231034, DPF1, ENSG00000232467, RFK, ZNF562, ENSG00000239544, MIR193B, ENSG00000196242, ARHGDIG, AL445685.1, AC004522.3, ENSG00000251682, LRRC20, FAM156A, AL360157.1, PECR, PPP2R2B, LINC02275, RPS19P1, ENSG00000235129, SORD, NXPH1, TICAM2,
BMP4, SNX14, RPS12P17, ENSG00000278962, RNU6-367P, RPL23AP26, ENSG00000236240, ENSG00000279403, ENSG00000232788, ENSG00000228312, NEDD1, ENSG00000282840, DCDC1, ARSA, ENSG00000224961, LNCMB1, C8orf90, BMAL1, TTC39A, FCMR, HIVEP1, IER5, TRMT1L, LOC124900205, ENSG00000242242,
ENSG00000229325, ENSG00000253299, GNG4, ENSG00000248740, PSMG3-AS1, AC005544.2, RPL18P10, ENSG00000250106, LOC101060164, AC005920.1, ENSG00000254042, CALML5, NRROS, ENSG00000257526, ENSG00000254367, SYNJ1, ENSG00000236877, CARMIL1, POU1F1, CYB5R5, DLGAP3, ENSG00000271075, RAI1, ASPHD2, DOK7,
ADPRM, CEP192, TRAJ61, ENSG00000260797, AC087292.1, SMAD4, AC008741.1, AC004917.1, LOC100419739, MON1B, LOC105374171, MIR3912, ENSG00000263862, TINF2, ENSG00000249669, AL442638.1, LINC01606, ENSG00000283000, ENSG00000241950, RBFOX3, SI, ENSG00000234644, AJ011931.1, LOC107986453, AUNIP,
ENSG00000248861, ZNF474-AS1, NMUR1, RPL17P3, RNU6-1162P, ASF1B, AKAP1, U2AF2, ZNF384, LINC01888, ENSG00000262759, ITIH6, RAMP1, NSUN3, ZNF133, MIR4686, MTND1P9, H3-3B, RPA1, ACADS, SDCCAG8, ENSG00000229666, PECAM1, ENSG00000230098, MIR450A1,
AC114550.2, LOC100420879, SMG1P3, HPGDS, VEGFB, ENSG00000267581, ZNF354B, RN7SL776P, MAEL, LINC00244, PPP1R36, NUAK2, MDFI, DMXL2, RNY3, MMP23B, AF129075.2, ENSG00000248884, ENSG00000228510, AP001157.1, ENSG00000272663, LINC01348, AC073052.2, PPARGC1B, AL445309.1,
TUBB2B, LINC02727, SLC25A28, AC002310.4, ENSG00000185087, PPBPP2, IGLVVII-41-1, WNT4, ATCAY, TDG, PALM2AKAP2-AS1, STARD8, HNF1A-AS1, VPS35L, ENSG00000223559, VPS4A, FNBP4, ENSG00000279061, RPS2P40, ADAM8, MIR5191, MAK, KRT8P10, SBF1P2, ENSG00000250619,
RAB11AP1, LHX5, ANKRD44, ENSG00000277922, LDHB, RMND5B, ATP5ME, RN7SL783P, HGS, PLA2G4E, PHF24, ENSG00000279852, ENSG00000223039, ENSG00000254275, LOC124903031, ADGRF1, ENSG00000259235, IBSP, MGP, RNY4P28, MTHFD1, E2F6, DNM3, LLGL1, ENSG00000248966,
LINC02115, WWP2, RNASET2, COXFA4L2, RN7SL482P, FAR1, BKGD, LOC105379327, ENSG00000233117, DDX56, AC126177.2, AC026202.2, ARF4, ENSG00000277718, ENSG00000266117, AC027449.1, CBX3, LINC01106, ENSG00000267477, ENSG00000283189, GEMIN7, RNU6-116P, FAM167A, TUSC3, ENSG00000274836,
MIR765, AC105020.2, NIFK-AS1, KRTDAP, AC008735.2, RTF2, LOC645967, PLEKHA4, ENSG00000242272, LOC100130587, ENSG00000234446, LPL, SNX2P2, LINC00612, ENSG00000233836, SELENOI, MIR154, CCNYL1, RNA5SP323, TRDJ1, ENSG00000282742, RXFP3, AC103925.1, KRT18P13, CTAGE3P,
EXOC6B, GGCX, CNTNAP1, ENSG00000230501, GUK1, ENSG00000260526, MIR6089, RPRML, AC108097.1, RPL36AP14, GYPC, LOC105374989, DDX25, SND1-IT1, AC126768.1, AL360093.1, P2RX7, RPL13AP22, AC107068.1, RAB11A, NTRAS, ZNF728, ENSG00000258233, SPHK1, CALB2,
ENSG00000251107, AL049840.6, ENSG00000279917, CA8, CHMP2A, ENSG00000249026, MIR8068, PGM5P4-AS1, AC022613.3, AC008277.1, ENSG00000179038, CACNG2, RABGAP1L, RAB40A, RNF32-DT, MTND4LP26, WDFY3-AS1, DMBT1L1, SNORD114-14, DKK4, ENSG00000225880, ENSG00000255014, RNU6-494P, ENSG00000228704, ARL8B,
ENSG00000271278, ENSG00000251105, ENSG00000260081, MIR676, AC007610.2, PIM1, NRAV, RAB3IP-DT, ADPGK-AS1, SNORA68B, NSDHL, LOC124905951, AL020994.1, PDILT, PI4KB, MITD1, LINC01511, PRKCSH, PRDM4, PIR, ELOVL2, PCDHGA8, ENSG00000274342, ME3, ITLN1,
ENSG00000243925, RPL37P17, MIR181B1, MIR4733HG, LOC124904975, BEND2, PLK4, SLC16A2, RPL21P97, RPL26L1-AS1, CYP7A1, HGH1, TMIGD1, PLPBP, ENSG00000253535, AC087301.1, ME1, NCAM1-AS2, LOC105376944, PROCR, LINC02547, CDCA4, METTL14, MEF2C-AS2, PSMC2,
OR11A1, LOC102724323, ENSG00000227438, CEP164P1, AL391262.1, LINC02223, ENSG00000214812, PTPRU, PHB2, TCEA2, ENSG00000240804, ENSG00000231881, TXNL4B, LOC101928796, MIR4492, CATIP-AS2, AC242426.3, RNVU1-22, MIR548A1, NDST2, AL049829.2, AL391863.2, RNU6-918P, MLECP1, DDR1,
LINC03199, AC037487.2, SCCPDH, SRGAP2C, ENSG00000271307, ENSG00000229097, NLGN4Y, ENSG00000225264, PLEKHA8P1, CLDN10-AS1, ENSG00000214593, RIN3, AC116158.1, ZNF593OS, AC127029.2, TRAPPC3L, ENSG00000227177, ENSG00000234044, TZMP1, CMKLR2, MOB3A, ENSG00000267533, ENSG00000252139, ENSG00000233105, AC093627.1,
MTCO3P31, EPSTI1, ENSG00000254552, ENSG00000283411, ENSG00000255760, TMEM191A, FEM1A, FAM86B3P, AC012170.3, RPL19P4, LDLRAD4-AS1, OR51L1, WDR20, RNA5SP185, CSNK2A1, RAB27B, CNFN, JAM2, AC005323.1, LINC02310, HOXB-AS1, TOMM70, UEVLD, RGL2, RNU1-19P,
RUSC1, RABEPK, ENSG00000255444, GATC, NECAP2, EGLN1, RPL39, ENSG00000279237, OR10A4, RNU6-942P, AC026401.2, PLEKHG5, LINC01776, NRG3, PLGLB1, DPH7, KNOP1P2, LINC01890, AC020658.2, BRD7P2, NR4A2, RN7SL285P, SCN9A, OSBPL9, NACC2,
ENSG00000239539, PPIL1, ENSG00000274006, ENSG00000233270, LOC117779438, JMJD6, AC104695.3, MTMR1, KIF5A, RN7SL211P, ITGA3, AC012355.1, EFNB1, HCG22, UQCRB, PPARA, PGK1P2, ZNF816-ZNF321P, RN7SL87P, DKK3, ENSG00000240404, SEPTIN7P12, AL132989.1, ANKRD40CL, AC132872.2,
MARCHF7, AL390866.1, ENSG00000270575, ENSG00000257199, HTATSF1, ENSG00000231147, PARD6G, LOC124900372, AL162390.1, NGEF, ENSG00000280053, AC130324.1, NUP85, TENM2, RPL7AP83, TRPM7, ENSG00000177261, CROCCP1, HDX, PKHD1L1, H3P36, AL359792.1, RNF144B, LOC100132857, ENSG00000225365,
METAP2, ZNF254, ENSG00000256844, RBP1, SIK2, AC009686.1, HMGCL, ENSG00000225551, C1orf174, ENSG00000252136, ENSG00000276427, CBLIF, COMMD3, RNU6-1237P, UBE4A, MIR1278, ENSG00000249519, KDM4D, SNX9, RNU6-863P, TMEM97, ENSG00000279049, COPE, RAB10, ENSG00000257379,
LOC101928881, BX470209.1, AC010761.6, ENSG00000279887, ENSG00000267751, DHFR, RN7SL258P, SYPL1, ENSG00000231240, ENSG00000280149, AL391095.3, ENSG00000213642, SYBU, MFSD6, GATA2, ENSG00000260815, RNU6-694P, GLUL, ENSG00000234705, AL513327.1, PRKAG2-AS2, FAT3, FANCA, Z83851.1, ENSG00000176043,
IFITM1, DDX52, FBXO30, LOC105373974, ENSG00000229910, ANK2, HIF3A, ENSG00000264458, ENSG00000268784, LOC105375844, AL023581.2, RPUSD3, ACAT1, LOC105376060, DUOX1, GLT8D1, RPL26P3, TRIM11, DNM1, RNY1P16, AC087518.1, LOC105372155, RDH10, RNU4-71P, NDUFS8,
MATN3, H4C5, SAMMSON, PPP2CB, PFKM, MGST3, RNU6-514P, PRR15L, NHLRC1, APOC1, AC126323.5, LINC01413, CLEC16A, UNC80, COL18A1-AS2, ZNF300, PALM3, ENSG00000260395, RPL6P1, KRTAP12-1, ENSG00000269941, SPRYD4, ENSG00000215067, ENSG00000272815, FGFBP2,
TMEM221, PHF1, GEMIN2, FADS6, ENSG00000280295, PTPN2, VSTM4, ENSG00000226028, HSPA12A, SP4, VPS4B, ANGPTL6, LRRTM4-AS1, ENSG00000230769, ZNF879, CCDC182, NLRP2, GRAMD1C, AC018607.1, HTR1E, PDLIM2, ENSG00000237308, ENSG00000257303, ENSG00000240490, LOC100287498,
RN7SKP235, ENSG00000267191, SUPV3L1, RNU1-103P, ENSG00000223485, INCENP, CDH23, ENSG00000262728, CDK5, DUS3L, SMIM43, SRSF9, NEK4P2, ENSG00000278283, SNN, ENSG00000220139, ENSG00000244159, AC026803.2, WDR4P1, ABHD17B, HEPH, RNU1-142P, ENSG00000259925, ENSG00000264193, LINC02872,
AC009704.2, LRRC37B, FBXO2, AL035691.1, LOC124900402, LOC105374328, AC007250.1, ENSG00000279549, RPSAP21, AC145423.2, ENSG00000264659, SDC3, ZSCAN26, ENSG00000218868, ENSG00000276048, H3P1, AC011933.2, PHF7, ENSG00000260668, HNRNPLL, TRMO, AC008121.2, GJB2, ARID5B, SLC16A5,
DYRK4, AC021739.2, KRTAP5-6, HSPA8P15, DLD, CCDC87, SLC9A8, AC114730.1, ZNF28, SLC45A2, ENSG00000249345, CCDC181, DIXDC1, ENSG00000280649, CELF3, DMAC2, ENSG00000240002, CDC23, USP10, LOC105376805, LOC100130801, LOC124900293, PTCD3, ENSG00000228709, COXFA4P4,
IFITM3P2, TNIK, AL139286.2, GRID2, BCAS1, FBXL17, ATG5, ENSG00000242062, ENSG00000279255, HROB, RN7SKP52, RND3, TGFBI, ENSG00000236894, LINC01275, LINC02623, FBXL4, LINC02309, SERPINA3, FAM9B, AL929472.3, POLR3D, CASP8, ENSG00000264663, SEPTIN2,
RN7SL538P, TCN1, DHRS7, ENSG00000259691, PRPF40B, ENSG00000257512, RAB30-DT, ANKRD63, ENSG00000259369, FAM86C2P, SPA17, ENSG00000168129, AC243960.3, RSPH3, C19orf44, ZSCAN23, ENSG00000241411, PLLP, AC004584.1, ENSG00000249085, LINC00933, NCOR2, ENSG00000270690, AC005393.1, MAP3K1,
AC008250.1, LINC02552, VPS9D1-AS1, MIR3937, HYAL4, TMPO, AC004771.2, FER1L4, GPR31, EPB41L5, RPL5P28, AC091729.2, SCX, LOC124901449, LOC124900313, RHOD, AC073316.2, ENSG00000234297, AC108752.1, ENSG00000248118, LNPK, TMEM101, RNA5SP429, MAN2A2, LOC105372295,
HBEGF, B3GNT5, ATP6V0D2, BBS2, ENSG00000278977, NFATC2IP-AS1, RNU6-470P, NREPP2, THAP12P8, ECEL1, NYNRIN, RNU6-1251P, ENSG00000251249, RPL10AP6, ENSG00000223621, TENT4A, FAM13C, ENSG00000265125, LPXN, ALDH1B1, MLXIP, MIR6165, GAPDHP74, UGT2B26P, ENSG00000243385,
IFNA5, SLC22A10, AL135936.1, AP001021.3, LOC124900275, NDUFA12P1, GABRA5, MIR1202, MORN3, ENSG00000249834, GRHL3, AC106738.1, CLU, B3GNTL1P1, RPL17P36, ALOX15, RNU6-141P, AL034546.1, ENSG00000283390, TEKT2, SKIL, ENSG00000262222, RN7SKP242, RPS5P5, LINC00856,
WDR77, ENSG00000279605, MRPL33, TBCEL, AKNAD1, PSME2, LPCAT4, RNA5SP84, THAP8, HTR1D, RNVU1-26, WDR7, AK9, ENSG00000231547, GACAT2, DNAAF1, TMTC2, ENSG00000248200, AC122134.1, ADM2, LINGO3, MIR4280HG, PHF21B, GPR148, ENSG00000263366,
FAM225B, EGFLAM-AS5, NOL10, AC006146.1, HYCC2, ENSG00000262633, SNORD71, CD2BP2, ARV1, IL17RC, RNA5SP402, ENSG00000237758, PYY, ENSG00000233044, ENSG00000249421, ENSG00000281641, AC092546.1, ENSG00000253670, MCRS1, GPR156, PPP3CC, ACKR2, ENSG00000204872, IGFBP2, RN7SL113P,
ENSG00000283366, ENSG00000204031, ENSG00000280124, MIR544B, ENSG00000254935, CSRP2, LPCAT3, SLC28A2, RPS27P5, OR5M11, ENSG00000151067, ENSG00000250330, RPS14, ENSG00000271537, UNKL-AS1, ENSG00000233190, AL355075.4, ENSG00000278863, SLC9A2, LINC02192, AC007099.2, SPIN1, ENSG00000250202, ENSG00000250913, GNG13,
LINC01987, SSR1, EDDM13, LCMT1-AS2, AURKA, HOXC9, CCL13, SMCO2, AL137009.1, AC125613.1, TMEM256, ENSG00000224555, LOC124902453, AC087521.3, EXD2, ENSG00000280232, LOC107984588, C12orf43, PCSK4, RNA5SP320, RTCA, AL732314.6, AC004223.2, ENSG00000237747, MFSD6L,
CFAP90, LOC101927879, PRKAR1B, ENSG00000265099, KBTBD4, ENSG00000223429, KRT8P5, FUOM, GTF3C2-AS1, OVCH1, H2AZ1, AC027018.1, RN7SL554P, ZC3H18, RPS29P31, CLEC12A, RN7SL570P, SNF8, ENSG00000271606, MIS18A, FARSA, GON7, CENPI, GPR151, ENSG00000234683,
MSH5, ENSG00000237004, ENSG00000183586, PPP6R1, RSPO4, PCYOX1L, WBP1LP1, ENSG00000253454, LOC107986277, LOC124906148, MIR6774, ENSG00000249661, AC099786.1, AL118522.1, WARS1P1, TBCB, ENSG00000279130, MED18, RNU6-645P, FERMT2, ENSG00000227454, LINC02958, DACT3, PLEK2, RNA5SP298,
LPA, IFT56, NR5A2, ENSG00000267321, LOC100128548, RPL7A, LINC03022, PLEKHN1, PRR7, ENSG00000279097, HMGA2-AS1, TAB3, PRELID3BP2, AJ009632.2, ENSG00000230521, ENSG00000253959, DHPS, POTEA, LOC124900316, AF067845.5, LOC124902752, ENSG00000238259, SRPK2P1, NECAP1, ENSG00000230244,
ENSG00000244086, ENSG00000236658, AL049833.2, LRRC15, TMEM240, ENSG00000230309, ENSG00000273047, TRBV10-1, STX17, CIMAP3, PTPN20, DDX39B-AS1, LRFN2, SETP6, LINC02869, LNCMB2, H2BC3, AC090115.1, CLUL1, ZNF202, PLXNC1-AS1, EGFL8, SLC44A3, ENSG00000279009, ENSG00000226356,
ZNHIT3, TEX10, MIR6731, PIH1D1, GCAT, TRAT1, NR1H4, LOC124904114, LINC02425, PLD3, PRRT4, LINC01694, LINC00491, LOC102723413, NAE1, FAM86DP, MIR3147HG, HNF4A, AP001160.2, ZRANB1, CCDC9, CYP4A44P, FANCE, SLC12A9-AS1, ENSG00000247199,
IGFBP7-AS1, HSPG2, IGFL2, ENSG00000268870, MIR661, OXA1L, TMPRSS11BNL, LOXL3, ENSG00000261299, LINC01482, CD302, FAM168A, SLC71A3P, LINC02166, ENSG00000263045, ASB16, ENSG00000231646, ENSG00000276386, GPC6, AC097468.3, SIAH3, AL358333.3, VPS51, CHRNE, ENSG00000254002,
AL591167.1, SLC29A4, 7SK, SNORA80B, ENSG00000276528, THAP9, ANKRD36C, CLN6, AC092941.1, NEK3, SLC18B1, AC093726.1, RPPH1-2P, TOMM5, CEACAM16-AS1, PRSS30P, BCKDK, ENSG00000279836, ENSG00000220643, BATF3, MAST3, LOC124900181, ENSG00000243085, GGTA1, AC091563.1,
CT70, ENSG00000228999, GSTA5, HELZ2, LOC100288123, AC073862.1, ENSG00000260729, TWIST2, ENSG00000225990, ENSG00000264668, TAC4, ENSG00000242198, AC087477.4, TCL1A, ANP32AP1, ZNF503, TRAV8-6, IL12RB2, ENSG00000256349, MIR3935, H2AJ, ENSG00000223436, AC110792.3, RNU6-320P, LTV1,
PODN, LOC124901827, ENSG00000232508, ENSG00000226048, LINC02621, LINC02218, LOC643014, AL731566.3, MIR759, APOBEC3C, AC135050.6, RNU2-45P, PIMREG, ZNF80, MUCL3, ENSG00000255725, UBA52, AC008738.5, PABPC3, TLNRD1, AKR1C3, SMC3, SLC16A6, TCERG1, NEURL3,
FGGY, RNU6-300P, TNFRSF1A, RNU6-287P, LITAF, TTC14, BEAN1, SLC25A51, ALDOA, ENSG00000228903, XRN1, MAML3, CENPQ, DCLK3, RPL26P8, ENSG00000279253, RBM4, YTHDF1P1, ENSG00000236005, MIR210, ENSG00000257718, TOX4, AC092953.2, AL928921.1, RNA5SP484,
KANSL1L, ENSG00000279314, FCSK, ENSG00000260411, CD248, EID2, ENSG00000274212, AC145207.6, RUNX3, ENSG00000250356, AC084879.2, ENSG00000279592, PTPRG, MIR4505, ACBD7, ENSG00000093100, KCNB1, LOC100289568, RIC1, CACNA2D1, MAP4K2, AP002840.2, ENSG00000223803, ENSG00000249768, UTP4,
ENSG00000253549, MTA3P1, LINC01827, MAPKAPK5-AS1, ALG6, RAB18, AC245884.8, SRGN, AC005005.3, C18orf54, SF3A1, LMNTD2-AS1, DOCK6, NMU, SIN3A, ENSG00000255308, PCP4L1, VASH2, INIP, AC080013.6, ENSG00000215284, HNRNPA3P14, AC092979.1, IRAK1BP1, ENSG00000235151,
RNU5F-1, ENSG00000254906, ATP11C, ENSG00000233203, WDFY3-AS2, E2F4, GPR82, ENSG00000235763, RTP5, LOC124900198, COL12A1, CCL3, ERVH48-1, ENSG00000254812, AC090826.2, ENSG00000279792, ENSG00000267647, LOC124900422, MAIP1, CBL, CCR1, ENSG00000280183, SETMAR, ENSG00000272068, LEPROTL1,
ENSG00000228918, AC011747.2, DRC10, TUBGCP5, KRT77, NDUFB1, GALP, RBCK1, AC009110.1, RGS16, PDCD6IPP2, ENSG00000236888, KRTAP3-1, ENSG00000258829, GRM2, AF181450.1, ARL8A, AC015722.1, MIR4790, AC012564.1, CDC42, MIR3650, MIR196A2, RANBP6, ENSG00000227482,
AC020913.2, ENSG00000267084, SLC27A3, AL118558.3, TTLL1, EPO, CDKN2C, ENSG00000280439, LAYN, MUC4, AL451069.2, VPS51P4, FBXL22, SNORD16, CCDC179, KCTD5, IKZF3, DENND1C, SIVA1, AP003171.1, MIR6790, DPCD, AL592166.1, OTUB2, LENG8-AS1,
RPS15P1, FSHB, ENSG00000236478, AAK1, BTN2A3P, LRP5, DLGAP2-AS1, ENSG00000236535, CARMIL3, UNC119, MED20, PANK3P1, LHX2, LRGUK, HGD, RAET1E, ENSG00000224550, PACS2, ELMO3, LUCAT1, ENSG00000223488, ENSG00000279901, AC068880.3, CATSPERZ, ALG3,
OPRK1, RNA5SP493, ENSG00000213536, ENSG00000224864, LOC107986837, AC009087.1, ENSG00000213082, TRIM24, IQCN, AC005332.7, SMIM15P2, IFNL4, MIR4500HG, AL162231.2, PABIR2, FRG1FP, RPSAP70, AL365356.4, AC016550.1, ATG9B, ZFX-AS1, AC117503.1, GPKOW, HOMER2, E2F2,
CEP70, SNTB1, OR9K2, LOC124900207, C22orf31, VANGL1, AC114271.1, KREMEN2, NIPSNAP3B, AL358613.2, ENSG00000241993, DDX18P3, ZNF880, MRPL35, LYPLAL1-DT, ENSG00000272250, ENSG00000241573, SPOP, FERMT1, ANKRD13A, FGF12-AS2, LOC124902709, RNU4-47P, ENSG00000255065, RNY4P19,
CRTC2, CKAP2-DT, RRH, LINC01607, ORC4, C9orf85, PGAM1P6, MED14, TFF2, ZNF625, ENSG00000225345, SNX17, RUVBL1, PPIF, MRPL4, AP3S2, ENSG00000279551, AL121901.1, RN7SL253P, WDR64, DBI, ENSG00000280225, DICER1, CIMAP1D, TEN1,
ENSG00000280139, ZW10, ERCC6L2-AS1, RPS27A, PRKCQ-AS1, VILL, IQCF1, ABLIM1, EEIG1, ENSG00000233998, GHSR, CFLAR, SLC17A3, XRCC4, CD44-DT, SFN, AL121583.1, COPS5P2, FAM86B2, ZNHIT6, ENSG00000279695, RN7SL547P, LOXL2, DDX47, SLC6A12-AS1,
MADD, ENSG00000237077, DNAJC27-AS1, LURAP1L-AS1, BTG3-AS1, TIMCC, ELF1, ENSG00000268669, MRGBP, C9orf163, AL121944.1, DDX43, PSG7, ENSG00000254481, STAU1, SLC9D1, ENSG00000268595, CNKSR3, RN7SL176P, RPL18AP2, ATP5MJ, AFTPH, BMP10, ENSG00000238132, DHRS12,
RPL36AP46, SLC38A4, LRRC37A6P, RBM15, AC018730.1, IZUMO4, AC243571.2, ENSG00000260173, TNFSF13B, RAG2, SAMD5, HDGFL2, SH3GL1, ZNF775-AS1, ENSG00000249410, AL390294.1, TXNDC12, DTX3, TAPBPL, USP46, ENSG00000279382, ADAMTS9, AP003392.4, PNKP, STAG3,
RHPN2, ENSG00000275130, SHOC1, AL389889.1, PRIM1, GABRA2, RNU7-11P, ILRUN-AS1, ENSG00000247699, ENSG00000280087, ZFAND4, ZNF451, FTH1P10, NDNF, ENSG00000226747, SIX5, AMH, CELA2A, CLDN6, RNU6-1110P, BICRA-AS2, AC005329.3, FGA, MAB21L2, DUSP29,
ENSG00000256540, AC087627.1, AL136322.1, LCE1A, ENSG00000268153, ENSG00000252211, ENSG00000271284, TMEM230, ENSG00000258384, CCNJL, ANKRD2, SUGCT, PWWP3A, PPTC7, AC105275.2, LOC124902828, ENSG00000280107, ENSG00000260338, CYCS, AL390816.1, RNU6-143P, SEPTIN12, ENSG00000265758, TAF11, MIGA2,
AC233701.1, ELOVL3, GSN-AS1, TAF8, CLCA1, ENSG00000280040, LINC02644, RRP36, RPLP2P1, TNPO2, FAM87B, MLLT10P2, ENSG00000237170, TAT, AGPS-DT, ENSG00000202360, SLC8B1, LINC00682, SLC2A10, KRT8P32, MISFA, AC005520.5, ENSG00000254719, LOC124903523, AL049648.1,
ENSG00000260927, NDUFB5P1, MTCH2P3, TSPOAP1, WASHC2C, NDUFAB1, ENSG00000231728, AC092162.2, CRHR2, ENSG00000270896, ENSG00000271214, ENSG00000212397, CTTNBP2, GAPDHP16, CD99, AC004637.1, TOLLIP-DT, ENSG00000270541, AL135905.1, ENSG00000257921, LRRFIP2, TMEM187, AL353581.1, LOC124900637, SCYL3,
EDN2, USP7P1, DIDO1, MYO1A, MRPL48, NDUFB11, ENSG00000225741, GNB1, SPINK6, THOC7, ENSG00000243300, ZNF230, STEAP4, ENSG00000249065, HCN2, RPL15, ATR, ENSG00000256943, TGFBR3, FAM3D, SSBP4, MIR4740, LINC02817, GUCA1B, RNU6-1198P

Factor: FOXA2 (forkhead box A2)
